Therapeutic Target Database, successful target

Drugs by highest clinical status
Approved: MOXONIDINE (inhibitor)
Phase 2: AGN-199981 (agonist); MEDETOMIDINE (inhibitor)
Withdrawn from market: INDORAMIN (inhibitor)
Discontinued in Phase 2: MAZAPERTINE (inhibitor)
Terminated: SK&F-104078 (inhibitor); WB-4101 (inhibitor); SNAP-5089 (inhibitor); A-80426 (inhibitor)
Investigative: imiloxan (antagonist); [3H]MK-912 (antagonist); xylazine (agonist); (S)-3-Methyl-1,2,3,4-tetrahydro-isoquinoline (inhibitor); 8-Methoxy-1,2,3,4-tetrahydro-benzo[h]isoquinoline (inhibitor); 1,2,3,4-tetrahydroisoquinoline (inhibitor); (3-Ethyl-indol-1-yl)-propyl-pyridin-4-yl-amine (inhibitor); C-(6-Methoxy-naphthalen-1-yl)-methylamine (inhibitor); PIPEROXAN (inhibitor); 1,2,3,4-Tetrahydro-benzo[h]isoquinolin-8-ol (inhibitor); MEZILAMINE (inhibitor); METHYLNORADRENALINE (inhibitor); GNF-PF-3878 (inhibitor); 5-Aminomethyl-naphthalen-2-ol (inhibitor); 2,3-Dihydro-1H-isoindole (inhibitor); C-Naphthalen-1-yl-methylamine (inhibitor); 1,2,3,4,5,6-Hexahydro-benzo[c]azocine (inhibitor); Butyl-indol-1-yl-pyridin-4-yl-amine (inhibitor); 6,7,8,9-Tetrahydro-5-thia-8-aza-benzocycloheptene (inhibitor); SK&F-64139 (inhibitor); Indol-1-yl-pyridin-4-yl-amine (inhibitor); (R)-3-Methyl-1,2,3,4-tetrahydro-isoquinoline (inhibitor); GNF-PF-2857 (inhibitor); 3-Fluoromethyl-1,2,3,4-tetrahydro-isoquinoline (inhibitor); Ethyl-indol-1-yl-pyridin-4-yl-amine (inhibitor); JP1302 (inhibitor); 2,3,4,5-Tetrahydro-benzo[f][1,4]oxazepine (inhibitor); 1,2,3,4,4a,5,10,10a-Octahydro-benzo[g]quinoline (inhibitor); (3-Methyl-indol-1-yl)-propyl-pyridin-4-yl-amine (inhibitor); 2,3,4,5-Tetrahydro-1H-benzo[c]azepine (inhibitor); 1,2,3,4-Tetrahydro-isoquinolin-7-ol (inhibitor); Indol-1-yl-methyl-pyridin-4-yl-amine (inhibitor); 3-Methoxymethyl-1,2,3,4-tetrahydro-isoquinoline (inhibitor); 2,3,4,5-Tetrahydro-1H-benzo[e][1,4]diazepine (inhibitor); SNAP-5150 (inhibitor); (2-Methyl-indol-1-yl)-propyl-pyridin-4-yl-amine (inhibitor); (1,2,3,4-Tetrahydro-isoquinolin-3-yl)-methanol (inhibitor); 3-Methyl-1,2,3,4-tetrahydro-isoquinoline (inhibitor); Indol-1-yl-prop-2-ynyl-pyridin-4-yl-amine (inhibitor); Tramazoline (inhibitor); 1',2',3',6'-Tetrahydro-[2,4']bipyridinyl (inhibitor); 1-(3-Fluoro-pyridin-2-yl)-4-methyl-piperazine (inhibitor); [3H]rauwolscine (antagonist); 1-(pyridin-2-yl)piperazine (inhibitor); TRACIZOLINE (inhibitor); S-34324 (inhibitor); 4-Benzo[b]thiophen-4-yl-1H-imidazole (inhibitor); 2-BFi (inhibitor); spiroxatrine (antagonist); TRYPTOLINE (inhibitor); 7-Methoxy-2,3,4,9-tetrahydro-1H-beta-carboline (inhibitor); [3H]RX821002 (antagonist); 1,2,3,4-Tetrahydro-pyrazino[1,2-a]indole (inhibitor); 4-(4-Methyl-indan-1-yl)-1H-imidazole (inhibitor); 4-(1-Naphthalen-1-yl-ethyl)-1H-imidazole (inhibitor); R-226161 (inhibitor); (+/-)-nantenine (inhibitor)

Function: The rank order of potency for agonists of this receptor is clonidine > norepinephrine > epinephrine = oxymetazoline > dopamine > p-tyramine = phenylephrine > serotonin > p-synephrine / p-octopamine. For antagonists, the rank order is yohimbine > chlorpromazine > phentolamine > mianserine > spiperone > prazosin > alprenolol > propanolol > pindolol. Alpha-2 adrenergic receptors mediate the catecholamine-induced inhibition of adenylate cyclase through the action of G proteins.
Class: GPCR rhodopsin
Synonyms: Subtype C2; Alpha-2BAR; Alpha-2B adrenoreceptor; Alpha-2B adrenoceptor; Alpha-2B adrenergic receptor; Alpha-2 adrenergic receptor subtype C2; ADRA2RL1; ADRA2L1
Gene: ADRA2B
Target: Adrenergic receptor alpha-2B (ADRA2B)
